Organism: Mus musculus
Source: Mouse Genome Informatics, Mammalian Phenotype annotations of single-gene genotypes

Genes whose perturbation gives this phenotype (3):
- Chd7 (chromodomain helicase DNA binding protein 7): Chd7<Ome>/Chd7<+> PMID:22539951
- Eya4 (EYA transcriptional coactivator and phosphatase 4): Eya4<tm1Jse>/Eya4<tm1Jse> PMID:18219393
- Lmna (lamin A): Lmna<Dhe>/Lmna<+> PMID:22819531

Further genes annotated to more specific terms (2):
Tgif1, Enpp1

Phenotype: abnormal middle ear epithelium morphology
any structural anomaly of the epithelial layer of the middle ear
Identifier: MP:0020900
Parent terms: is a abnormal middle ear morphology
Child terms with annotated genes: abnormal middle ear goblet cell morphology (5)
